Highly expressed in CD27 IgG cell
Mus musculus, miEAA, Cellular miRNAome Highly expressed mature

microRNAs (11):
mmu-let-7b-5p, mmu-let-7c-5p, mmu-let-7f-5p, mmu-let-7g-5p, mmu-let-7i-5p, mmu-miR-142a-5p, mmu-miR-146a-5p, mmu-miR-150-5p, mmu-miR-155-5p, mmu-miR-26a-5p, mmu-miR-26b-5p
